Gene class: Polysaccharide degradation
Species: Homo sapiens
Database: Human Protein Atlas

Genes (2):
- CHIT1 (chitinase 1)
- CHIA (chitinase acidic)
